Organism: Homo sapiens
Source: Probes & Drugs

Targets (70):
- AAK1 (AP2 associated kinase 1): biochemical pActivity 8.7
- ABL1 (ABL proto-oncogene 1, non-receptor tyrosine kinase): biochemical pActivity 6.23
- ABL2 (ABL proto-oncogene 2, non-receptor tyrosine kinase): biochemical pActivity 5.86
- ADCK1 (aarF domain containing kinase 1): biochemical pActivity 5.35
- AURKA (aurora kinase A): biochemical pActivity 7.33
- AURKB (aurora kinase B): biochemical pActivity 6.92
- BCR (BCR activator of RhoGEF and GTPase): biochemical pActivity 5.96
- BMP2K (BMP2 inducible kinase): biochemical pActivity 8.22
- BMPR1A (bone morphogenetic protein receptor type 1A): biochemical pActivity 6.09
- BMPR1B (bone morphogenetic protein receptor type 1B): biochemical pActivity 5.7
- BRD7 (bromodomain containing 7): biochemical pActivity 4.96
- BTK (Bruton tyrosine kinase): biochemical pActivity 5.55
- CDK1 (cyclin dependent kinase 1): biochemical pActivity 8.0
- CHEK1 (checkpoint kinase 1): inhibitor; biochemical pActivity 9.31; cellular pActivity 7.38
- CHEK2 (checkpoint kinase 2): biochemical pActivity 7.33; cellular pActivity 7.42
- CIT (citron rho-interacting serine/threonine kinase): biochemical pActivity 6.14
- CSF1R (colony stimulating factor 1 receptor): biochemical pActivity 7.85
- CSNK2A2 (casein kinase 2 alpha 2): biochemical pActivity 4.83
- EGFR (epidermal growth factor receptor): biochemical pActivity 5.76
- EPHB6 (EPH receptor B6): biochemical pActivity 5.82
- FGFR1 (fibroblast growth factor receptor 1): biochemical pActivity 6.72
- FGFR3 (fibroblast growth factor receptor 3): biochemical pActivity 7.48
- FLT3 (fms related receptor tyrosine kinase 3): biochemical pActivity 7.3
- FYN (FYN proto-oncogene, Src family tyrosine kinase): biochemical pActivity 5.87
- GAK (cyclin G associated kinase): biochemical pActivity 7.64
- GRK2 (G protein-coupled receptor kinase 2): biochemical pActivity 5.45
- HCK (HCK proto-oncogene, Src family tyrosine kinase): biochemical pActivity 6.36
- IRAK4 (interleukin 1 receptor associated kinase 4): biochemical pActivity 5.58
- JAK1 (Janus kinase 1): biochemical pActivity 5.75
- KDR (kinase insert domain receptor): biochemical pActivity 7.95
- LATS1 (large tumor suppressor kinase 1): biochemical pActivity 6.44
- LCK (LCK proto-oncogene, Src family tyrosine kinase): biochemical pActivity 5.86
- LIMK1 (LIM domain kinase 1): biochemical pActivity 6.76; cellular pActivity 6.4
- LIMK2 (LIM domain kinase 2): biochemical pActivity 6.08; cellular pActivity 6.56
- LYN (LYN proto-oncogene, Src family tyrosine kinase): biochemical pActivity 6.48
- MAP2K5 (mitogen-activated protein kinase kinase 5): biochemical pActivity 5.66
- MAP3K1 (mitogen-activated protein kinase kinase kinase 1): biochemical pActivity 5.74
- MAP3K11 (mitogen-activated protein kinase kinase kinase 11): biochemical pActivity 5.73
- MAP4K3 (mitogen-activated protein kinase kinase kinase kinase 3): biochemical pActivity 5.81
- MAP4K5 (mitogen-activated protein kinase kinase kinase kinase 5): biochemical pActivity 5.58
- MAPK3 (mitogen-activated protein kinase 3): biochemical pActivity 5.49
- MARK2 (microtubule affinity regulating kinase 2): biochemical pActivity 6.31
- MARK3 (microtubule affinity regulating kinase 3): biochemical pActivity 6.41
- MARK4 (microtubule affinity regulating kinase 4): biochemical pActivity 7.44
- MELK (maternal embryonic leucine zipper kinase): biochemical pActivity 4.34
- MERTK (MER proto-oncogene, tyrosine kinase): biochemical pActivity 7.75
- MINK1 (misshapen like kinase 1): biochemical pActivity 7.7
- MYLK3 (myosin light chain kinase 3): biochemical pActivity 7.51
- PAK4 (p21 (RAC1) activated kinase 4): biochemical pActivity 7.28
- PAK6 (p21 (RAC1) activated kinase 6): biochemical pActivity 7.72
- PDGFRB (platelet derived growth factor receptor beta): biochemical pActivity 7.0
- PKN1 (protein kinase N1): biochemical pActivity 6.92
- PLK4 (polo like kinase 4): biochemical pActivity 7.5
- PRKAA1 (protein kinase AMP-activated catalytic subunit alpha 1): biochemical pActivity 5.88
- PRKAG1 (protein kinase AMP-activated non-catalytic subunit gamma 1): biochemical pActivity 6.11
- PRKAG2 (protein kinase AMP-activated non-catalytic subunit gamma 2): biochemical pActivity 5.9
- RET (ret proto-oncogene): biochemical pActivity 7.41
- RPS6KA1 (ribosomal protein S6 kinase A1): biochemical pActivity 5.28
- RPS6KA4 (ribosomal protein S6 kinase A4): biochemical pActivity 5.98
- RPS6KA6 (ribosomal protein S6 kinase A6): biochemical pActivity 5.62
- RPS6KB1 (ribosomal protein S6 kinase B1): biochemical pActivity 5.62
- SIK2 (salt inducible kinase 2): biochemical pActivity 7.33
- SIK3 (SIK family kinase 3): biochemical pActivity 6.41
- SRC (SRC proto-oncogene, non-receptor tyrosine kinase): biochemical pActivity 5.85
- STK11 (serine/threonine kinase 11): biochemical pActivity 5.36
- TGFBR2 (transforming growth factor beta receptor 2): biochemical pActivity 6.84
- TNIK (TRAF2 and NCK interacting kinase): biochemical pActivity 6.6
- ULK3 (unc-51 like kinase 3): biochemical pActivity 5.93
- WEE1 (WEE1 G2 checkpoint kinase): biochemical pActivity 5.31
- YES1 (YES proto-oncogene 1, Src family tyrosine kinase): biochemical pActivity 7.54

Compound: PF-477736
